Organism: Homo sapiens
Source: ChEA3 tissue library, heart
Content: genes co-expressed with the factor in samples of this tissue

Co-expressed genes (300):
ACTR1B, TMEM201, HIGD2A, PPP5C, POLD2, MCRS1, PPIF, USF2, VPS28, BAG6, ATP5MC2, PCIF1, DMAC2, PGAP3, ZNF768, PMPCA, R3HCC1, MPND, REPIN1, PMF1, ATG4D, MIGA2, SGTA, MRPL38, CTDSP1,
INTS11, SMG5, ST3GAL3, SLC35A4, REXO1, THAP4, FIZ1, ERCC1, IDH3G, KCNH2, UCK1, GBA2, ZNF787, SH2B1, FBRSL1, PTGES2, ZNF358, EEFSEC, YJU2B, CCDC97, TSPAN9, EIF3K, RAB11B, ZNF865, HSF1,
RNF31, ZBTB42, FLOT1, PSMC3, DHPS, ZNF853, MED25, GTPBP6, MRPS18A, GSK3A, DAB2IP, MAP2K7, PIN1, HSD17B10, INTS15, SIVA1, BANF1, BCAT2, CASKIN2, DENND4B, JPH2, SLX9, MRPS26, ANAPC2, CLPP,
CUEDC2, FAM3A, ENTPD6, NDUFB11, GIT1, VEGFB, RING1, IGHMBP2, PCBP4, ARRDC1, MRPL12, URM1, KLHDC8B, DNAJC11, PACS2, NECAB3, ROGDI, BAP1, RNF5, MRPL43, A4GALT, TMEM94, MRPL28, EIF2B5, POLR2I,
CTBP1, DELE1, CCDC106, RGL2, NKIRAS2, TELO2, ZNF219, TRIR, ASPSCR1, PTPA, EIF3G, ECI1, AIP, THRA, FASTK, ARAF, UBL7, HSPBP1, ATP5F1D, DTX3, ZNF511, NDUFA11, FBXW4, TBC1D25, MCAT,
DYNC2I2, SF3B5, JUP, BCS1L, SPSB3, SART1, RNF208, PFDN1, MRPS24, COQ8B, TLE2, APBB1, HACL2, NDUFB8, UNK, MBD3, GORASP1, UCKL1, HEXD, NDUFS8, ERF, SNRNP25, MCRIP1, AURKAIP1, RANGRF,
FHIP1B, TEAD2, RPP25L, ISOC2, TESK1, GLYR1, SDR39U1, RTL8C, C19orf53, ARHGEF17, POPDC2, CIAO2B, KCTD2, ZC3H3, EMC6, SNTA1, INPP5E, CIAO3, MRPL20, TRAP1, COMTD1, PPP1R37, PUF60, PPP2R3B, GPS1,
DHX30, LIMS2, MAF1, PREB, HSPB2, EEF1A2, TIMM17B, GPSM1, FBXW5, WDR83OS, GPKOW, POMGNT2, NFYC, STRN4, RTL8A, SELENOO, ZBTB48, UBALD1, TFEB, RHOT2, FITM1, ZER1, PHF2, DGCR6L, ZNF784,
TAB1, PXMP2, NAXD, NUDT16L1, CHMP7, NDUFAF3, CDIP1, SSU72, RBM42, SLC20A2, HSPB1, NAXE, LRRC14, ZFTRAF1, TMEM205, SZRD1, MDH2, CRIP2, BCL7B, PRPF40B, DCXR, PHF1, MAP2K2, PAF1, SLC39A3,
TSPAN18, SSNA1, WRAP73, RAB40C, RASIP1, SNAPIN, TLE5, MED24, UBE2O, MUS81, ALDH4A1, PWWP2B, MARCHF9, SPG7, FPGS, DOK7, CLUH, MIB2, EXOC3, ELP5, DMPK, KCNH3, XAB2, CYC1, ULK3,
SLC25A11, TAFAZZIN, HSPB7, RAI1, ATP5MC1, B3GNT8, WASH3P, MAPK8IP3, DCTN3, TUBB4B, AIMP2, GYPC, MRPL16, CDC34, COQ4, PNKP, TOM1, RAMP2, PANK4, NELFB, TMEM203, CDK11B, MRPL37, ACAP3, C16orf86,
DNPEP, SMARCD3, PPP1R26, MAN2C1, USE1, AGPAT1, SLC6A8, LAMTOR1, ST6GALNAC4, COX4I1, LRCH4, ZNF362, PCBD1, PRR14, PRADC1, HABP4, TEAD3, SCAF1, CLASRP, SH2D3C, TMEM109, VARS2, NOSIP, LSM14B, PRKAR1B

Transcription factor: SRF (serum response factor)
